Relations of Homo sapiens ZNF219 in curated interaction databases, through Pathway Commons

ZNF219 interacts with ACTN3 (IntAct/BioGRID) [PMID 28514442, 33961781]; AP1M1 (IntAct/BioGRID) [PMID 32296183]; ARID4B (BioGRID) [PMID 24981860]; ATF2 (BIND) [PMID 15546613]; ATOSB (IntAct/BioGRID) [PMID 32296183]; BCL11A (BioGRID) [PMID 24981860]; BCL11B (BioGRID) [PMID 24981860]; BCL2L1 (IntAct/BioGRID) [PMID 21900206]; BEND7 (IntAct/BioGRID) [PMID 26186194, 28514442]; BPTF (BioGRID) [PMID 24981860]; C17orf49 (BioGRID) [PMID 24981860]; CDK2AP1 (IntAct/BioGRID) [PMID 24981860, 26186194, 26496610, 28514442, 33961781]; CDK2AP2 (BioGRID) [PMID 33283408]; CDK4 (IntAct/BioGRID) [PMID 22094256]; CHD3 (IntAct/BioGRID) [PMID 24981860, 26186194, 28514442, 28977666, 33961781]; CHD4 (IntAct/BioGRID) [PMID 26186194, 28514442, 33961781]; CHD5 (IntAct/BioGRID) [PMID 24981860, 26186194, 28514442, 33961781]; CSNK2A2 (BioGRID) [PMID 21988832]; CTBP1 (IntAct/BioGRID) [PMID 21900206]; CTBP2 (IntAct/BioGRID) [PMID 28514442, 33961781]; DDX39A (BioGRID) [PMID 32393512]; DR1 (IntAct) [PMID 32814053]; E2F1 (BIND) [PMID 11799067, 15706352, 15731768]; E2F2 (BIND) [PMID 15706352]; E2F3 (BIND) [PMID 15706352].
ZNF219 interacts with E2F4 (BIND) [PMID 11799067, 15525513, 15706352, 15782160]; ELK4 (BIND) [PMID 9130707]; FEM1A (IntAct/BioGRID) [PMID 28514442, 33961781]; GATA4 (BioGRID) [PMID 35182466]; GATAD2A (IntAct/BioGRID) [PMID 26186194, 28514442, 33961781]; GATAD2B (IntAct/BioGRID) [PMID 26186194, 28514442, 33961781]; GRIPAP1 (IntAct/BioGRID) [PMID 32296183]; H4C1 (BioGRID) [PMID 30804502]; H4C11 (BioGRID) [PMID 30804502]; H4C12 (BioGRID) [PMID 30804502]; H4C13 (BioGRID) [PMID 30804502]; H4C14 (BioGRID) [PMID 30804502]; H4C15 (BioGRID) [PMID 30804502]; H4C16 (BioGRID) [PMID 30804502]; H4C2 (BioGRID) [PMID 30804502]; H4C3 (BioGRID) [PMID 30804502]; H4C4 (BioGRID) [PMID 30804502]; H4C5 (BioGRID) [PMID 30804502]; H4C6 (BioGRID) [PMID 30804502]; H4C8 (BioGRID) [PMID 30804502]; H4C9 (BioGRID) [PMID 30804502]; HDAC1 (IntAct/BioGRID) [PMID 26186194, 28514442, 33961781]; HDAC2 (IntAct/BioGRID) [PMID 26186194, 28514442, 33961781]; HMGXB4 (BioGRID) [PMID 24981860]; HNRNPH1 (BioGRID) [PMID 26760575].
ZNF219 interacts with JUN (BIND) [PMID 15546613]; KLHL40 (IntAct/BioGRID) [PMID 28514442, 33961781]; LIN37 (BioGRID) [PMID 24981860]; LIN9 (BioGRID) [PMID 24981860]; LMO1 (IntAct/BioGRID) [PMID 25416956]; MAPK3 (IntAct/BioGRID) [PMID 21900206]; MAPK8 (IntAct/BioGRID) [PMID 21900206]; MBD2 (IntAct/BioGRID) [PMID 24981860, 26186194, 28514442, 33961781]; MBD3 (IntAct/BioGRID) [PMID 26186194, 28514442, 33961781]; MBD3L1 (IntAct/BioGRID) [PMID 26186194, 28514442, 33961781]; MBD3L2 (BioGRID) [PMID 33961781]; MTA1 (IntAct/BioGRID) [PMID 26186194, 28514442, 33961781]; MTA2 (IntAct/BioGRID) [PMID 26186194, 28514442, 33961781]; MTA3 (IntAct/BioGRID) [PMID 24981860, 26186194, 28514442, 33961781]; MTCL2 (IntAct/BioGRID) [PMID 26186194, 28514442, 33961781]; MYBL2 (BioGRID) [PMID 24981860]; NOTCH2 (BioGRID) [PMID 33961781]; NPAT (IntAct/BioGRID) [PMID 26186194, 28514442, 33961781]; NR3C1 (BioGRID) [PMID 31182584]; P3H2 (IntAct/BioGRID) [PMID 26186194, 28514442, 33961781]; PPP2R1A (BioGRID) [PMID 26186194]; PPP2R1B (IntAct/BioGRID) [PMID 26186194, 28514442, 33961781]; PWWP2A (BioGRID) [PMID 24981860]; RBBP4 (IntAct/BioGRID) [PMID 26186194, 28514442, 33961781]; RBBP7 (IntAct/BioGRID) [PMID 26186194, 28514442, 33961781].
ZNF219 interacts with RBL2 (BIND) [PMID 15525513]; RCCD1 (IntAct/BioGRID) [PMID 28514442, 33961781]; SAP130 (BioGRID) [PMID 24981860]; SAP30 (BioGRID) [PMID 24981860]; SCRIB (BioGRID) [PMID 33961781]; SH3GL2 (IntAct/BioGRID) [PMID 21900206]; SH3KBP1 (IntAct/BioGRID) [PMID 21900206]; SHPRH (BioGRID) [PMID 24981860]; SMYD3 (BIND) [PMID 15235609]; SPECC1L (IntAct/BioGRID) [PMID 26186194, 28514442, 33961781]; SRF (BIND) [PMID 15610731]; STRN3 (BioGRID) [PMID 26186194]; STRN4 (BioGRID) [PMID 26186194]; STX12 (IntAct/BioGRID) [PMID 26186194, 28514442, 33961781]; SUDS3 (BioGRID) [PMID 24981860]; SUFU (HPRD) [PMID 14611647]; TRIM27 (IntAct/BioGRID) [PMID 26186194, 28514442, 33961781]; TRIM41 (IntAct/BioGRID) [PMID 32296183]; TTC32 (IntAct/BioGRID) [PMID 25416956]; TUBA3C (IntAct/BioGRID) [PMID 28514442, 33961781]; TUBA3D (IntAct) [PMID 28514442]; TXNL4B (BioGRID) [PMID 33961781]; UBASH3A (IntAct/BioGRID) [PMID 32296183]; UFL1 (BioGRID) [PMID 32545848]; ZBTB2 (IntAct/BioGRID) [PMID 26186194, 28514442, 33301849, 33961781].
ZNF219 interacts with ZMYND8 (BioGRID) [PMID 31753913]; ZNF423 (IntAct/BioGRID) [PMID 26186194, 28514442, 33961781]; ZNF521 (IntAct/BioGRID) [PMID 26186194, 28514442, 33961781]; ZRANB1 (BioGRID) [PMID 35944360].